mmu-miR-6540-3p
Mus musculus, DIANA-TarBase v9

Targets supported by HITS-CLIP (1):
- Prrc2c (proline-rich coiled-coil 2C)
